# positive regulation of smooth muscle cell migration (GO:0014911)

Organism: Homo sapiens
Source: miEAA, GO Annotations indirect mature

microRNAs (254):
hsa-miR-133a-3p, hsa-miR-6516-5p, hsa-miR-1305, hsa-miR-130b-3p, hsa-miR-20a-5p, hsa-miR-190a-3p, hsa-miR-6722-3p, hsa-miR-5089-5p, hsa-miR-485-5p, hsa-miR-6851-5p, hsa-miR-18b-5p, hsa-miR-3665, hsa-miR-184, hsa-miR-7150, hsa-miR-6508-3p, hsa-miR-421, hsa-miR-206, hsa-miR-6730-5p, hsa-miR-338-3p, hsa-miR-24-3p, hsa-miR-3122, hsa-miR-4736, hsa-miR-3609, hsa-miR-3689a-3p, hsa-miR-6832-3p,
hsa-miR-6788-5p, hsa-miR-6880-5p, hsa-miR-519b-3p, hsa-miR-329-3p, hsa-miR-4436a, hsa-miR-505-3p, hsa-miR-373-3p, hsa-miR-6779-5p, hsa-miR-4478, hsa-let-7i-5p, hsa-miR-363-5p, hsa-miR-4763-3p, hsa-miR-4753-3p, hsa-miR-377-5p, hsa-miR-4716-3p, hsa-miR-876-3p, hsa-miR-3125, hsa-miR-106a-5p, hsa-miR-625-5p, hsa-miR-6771-3p, hsa-miR-4711-3p, hsa-miR-20b-5p, hsa-miR-557, hsa-miR-623, hsa-miR-619-5p,
hsa-miR-6884-5p, hsa-miR-507, hsa-miR-6504-3p, hsa-miR-186-3p, hsa-miR-767-5p, hsa-miR-6132, hsa-miR-214-3p, hsa-miR-5196-5p, hsa-miR-5589-5p, hsa-miR-372-3p, hsa-miR-297, hsa-miR-16-5p, hsa-miR-3202, hsa-miR-4726-5p, hsa-miR-6794-5p, hsa-miR-590-3p, hsa-let-7c-5p, hsa-miR-3680-3p, hsa-miR-1207-5p, hsa-miR-3929, hsa-miR-6856-5p, hsa-miR-214-5p, hsa-miR-5006-3p, hsa-miR-190a-5p, hsa-miR-320a-3p,
hsa-miR-520e-3p, hsa-miR-5011-5p, hsa-miR-450b-5p, hsa-miR-548ah-5p, hsa-miR-128-3p, hsa-miR-30c-2-3p, hsa-miR-186-5p, hsa-miR-6086, hsa-miR-338-5p, hsa-miR-6807-5p, hsa-miR-149-3p, hsa-miR-6076, hsa-let-7a-5p, hsa-miR-124-3p, hsa-miR-335-5p, hsa-miR-7159-5p, hsa-miR-7977, hsa-miR-3065-5p, hsa-miR-30c-1-3p, hsa-let-7g-3p, hsa-miR-3689b-3p, hsa-miR-512-3p, hsa-miR-3927-3p, hsa-miR-520c-3p, hsa-miR-506-5p,
hsa-miR-7160-5p, hsa-miR-3934-3p, hsa-miR-146a-5p, hsa-miR-3197, hsa-miR-29b-3p, hsa-miR-6739-5p, hsa-miR-520h, hsa-miR-9-5p, hsa-miR-1277-5p, hsa-miR-4452, hsa-miR-574-5p, hsa-miR-148a-3p, hsa-miR-6516-3p, hsa-miR-450a-1-3p, hsa-miR-6836-5p, hsa-miR-6768-5p, hsa-miR-6859-5p, hsa-miR-181a-5p, hsa-miR-6849-3p, hsa-miR-4735-5p, hsa-miR-34a-5p, hsa-miR-302a-5p, hsa-miR-520b-3p, hsa-miR-4533, hsa-miR-155-5p,
hsa-miR-3916, hsa-miR-17-5p, hsa-miR-4731-5p, hsa-miR-29a-3p, hsa-miR-7854-3p, hsa-miR-4284, hsa-miR-26a-5p, hsa-miR-98-5p, hsa-miR-6720-5p, hsa-miR-6734-3p, hsa-miR-4775, hsa-miR-106b-5p, hsa-miR-302a-3p, hsa-miR-224-5p, hsa-miR-665, hsa-miR-30b-3p, hsa-miR-27a-3p, hsa-miR-93-5p, hsa-miR-576-5p, hsa-miR-4747-5p, hsa-miR-302c-3p, hsa-miR-7847-3p, hsa-miR-8064, hsa-miR-199a-3p, hsa-miR-6765-5p,
hsa-miR-4307, hsa-miR-603, hsa-miR-34c-5p, hsa-miR-7106-5p, hsa-miR-6831-5p, hsa-miR-3689d, hsa-miR-211-5p, hsa-miR-211-3p, hsa-miR-1-3p, hsa-miR-6079, hsa-miR-4438, hsa-miR-519d-3p, hsa-let-7d-5p, hsa-miR-26b-5p, hsa-miR-648, hsa-miR-143-3p, hsa-miR-4451, hsa-miR-6513-5p, hsa-miR-130b-5p, hsa-miR-6811-3p, hsa-miR-567, hsa-miR-548t-5p, hsa-miR-3667-3p, hsa-miR-218-5p, hsa-miR-4649-3p,
hsa-miR-4662a-3p, hsa-miR-1909-3p, hsa-miR-302b-3p, hsa-miR-30b-5p, hsa-miR-520a-3p, hsa-miR-520g-3p, hsa-miR-4273, hsa-miR-6853-5p, hsa-miR-6506-5p, hsa-miR-6780a-5p, hsa-miR-302e, hsa-miR-6797-3p, hsa-miR-4640-5p, hsa-miR-4755-5p, hsa-miR-6847-3p, hsa-miR-1273h-5p, hsa-miR-299-3p, hsa-miR-122b-5p, hsa-miR-4728-5p, hsa-miR-548az-5p, hsa-miR-6785-5p, hsa-miR-5681a, hsa-miR-146b-3p, hsa-miR-7156-5p, hsa-let-7f-5p,
hsa-miR-223-5p, hsa-miR-7151-3p, hsa-miR-6832-5p, hsa-miR-142-3p, hsa-miR-4500, hsa-miR-887-5p, hsa-miR-7855-5p, hsa-miR-6745, hsa-let-7e-5p, hsa-let-7b-5p, hsa-miR-488-3p, hsa-miR-190b-5p, hsa-miR-519a-3p, hsa-miR-455-3p, hsa-miR-362-3p, hsa-miR-4770, hsa-miR-520d-3p, hsa-miR-6867-5p, hsa-miR-6895-5p, hsa-miR-6840-3p, hsa-let-7g-5p, hsa-miR-6512-3p, hsa-miR-539-5p, hsa-miR-6799-5p, hsa-miR-5580-3p,
hsa-miR-3913-5p, hsa-miR-125a-5p, hsa-miR-3941, hsa-miR-5000-3p, hsa-miR-6088, hsa-miR-3153, hsa-miR-6514-3p, hsa-miR-6134, hsa-miR-4789-5p, hsa-miR-6883-5p, hsa-miR-10a-3p, hsa-miR-483-3p, hsa-miR-4458, hsa-miR-3689c, hsa-miR-519c-3p, hsa-miR-556-3p, hsa-miR-6758-5p, hsa-miR-6739-3p, hsa-miR-152-3p, hsa-miR-6733-5p, hsa-miR-129-5p, hsa-miR-29c-3p, hsa-miR-8485, hsa-miR-204-5p, hsa-miR-28-5p,
hsa-miR-3179, hsa-miR-302d-3p, hsa-miR-6499-3p, hsa-miR-526b-3p
